Organism: Homo sapiens
Source: Enrichr library Rummagene transcription factors
Set type: gene sets mined from supplementary tables of open-access papers
Resource: https://rummagene.com/

Genes (23):
- ZNF48 (zinc finger protein 48)
- RNF26 (ring finger protein 26)
- ADAMTS2 (ADAM metallopeptidase with thrombospondin type 1 motif 2)
- MAST3 (microtubule associated serine/threonine kinase 3)
- MXI1 (MAX interactor 1, dimerization protein)
- SLC35F6 (solute carrier family 35 member F6)
- TRIM33 (tripartite motif containing 33)
- HECA (HECA ribonucleoprotein granule regulator)
- LMLN (leishmanolysin like peptidase)
- NATD1 (N-acetyltransferase domain containing 1)
- HCN3 (hyperpolarization activated cyclic nucleotide gated potassium channel 3)
- FBXL14 (F-box and leucine rich repeat protein 14)
- FBRSL1 (fibrosin like 1)
- ARHGAP22 (Rho GTPase activating protein 22)
- NXPH3 (neurexophilin 3)
- FANCC (FA complementation group C)
- PHRF1 (PHD and ring finger domains 1)
- PPP1R18 (protein phosphatase 1 regulatory subunit 18)
- PIAS3 (protein inhibitor of activated STAT 3)
- SFMBT1 (Scm like with four mbt domains 1)
- PUS10 (pseudouridine synthase 10)
- IRAK1 (interleukin 1 receptor associated kinase 1)
- USF2 (upstream transcription factor 2, c-fos interacting)

Set: PMC7940623-41467 2021 21725 MOESM11 ESM.xlsx-Extended Data Table 9 regulons-USF2 Extended USF2
Study: PMC7940623
